Zygogeomys trichopus: curated Gene Ontology annotations
Source: UniProt-GOA
Evidence codes: ISS sequence or structural similarity

cytochrome-c oxidase activity (molecular function, GO:0004129)
- MT-CO1 (Cytochrome c oxidase subunit 1): enables, ISS; contributes to, ISS

mitochondrial inner membrane (cellular component, GO:0005743)
- MT-CO1: located in, ISS

respiratory chain complex IV (cellular component, GO:0045277)
- MT-CO1: part of, ISS
